# MRPL40

Organism: Homo sapiens
Source: miEAA, miRTarBase mature

microRNAs (6):
hsa-miR-17-5p, hsa-miR-195-5p, hsa-miR-15b-5p, hsa-miR-16-5p, hsa-miR-15a-5p, hsa-miR-24-3p
